# striated muscle myosin thick filament

Organism: Mus musculus
Source: Gene Ontology annotations
Aspect: cellular component
Evidence codes: IDA direct assay; ISO sequence orthology

Bipolar filaments formed of polymers of a muscle-specific myosin II isoform, found in the middle of sarcomeres in myofibrils.

Genes annotated directly (3):
- Mybpc3 (myosin binding protein C, cardiac): located in, ISO
- Obscn (obscurin, cytoskeletal calmodulin and titin-interacting RhoGEF): located in, ISO
- Trim32 (tripartite motif-containing 32): located in, IDA PMID:16243356

Identifier: GO:0005863
Parent terms: is a myosin filament; is a myofilament; part of sarcomere
